GO term: glomerular basement membrane development
Species: Gallus gallus
Database: Gene Ontology annotations
Description: The process whose specific outcome is the progression of the glomerular basement membrane over time, from its formation to the mature structure. The glomerular basement membrane is the basal laminal portion of the glomerulus which performs the actual filtration.
Identifier: GO:0032836
Parent terms: is a extracellular matrix organization; is a anatomical structure development; part of glomerulus development
Aspect: biological process
Evidence codes: IEA electronic annotation

Genes annotated directly: involved in, IEA (5):
COL4A3, MYO1E, SULF1, SULF2, WT1
